Organism: Rattus norvegicus
Source: Gene Ontology annotations
Aspect: biological process
Evidence codes: IBA biological aspect of ancestor; IDA direct assay; IEA electronic annotation; IMP mutant phenotype; ISO sequence orthology; ISS sequence or structural similarity

Genes annotated directly (16):
- C1qtnf2 (C1q and TNF related 2): acts upstream of or within, ISO
- Cd36 (CD36 molecule): involved in, IDA PMID:14640889
- Cd36l1 (CD36 molecule like 1): involved in, IDA PMID:14640889
- Epm2aip1 (EPM2A interacting protein 1): acts upstream of or within, ISO | involved in, IBA
- Esrrb (estrogen-related receptor beta): involved in, IDA (occurs in cardiac muscle cell) PMID:24481529; ISO
- Gck (glucokinase): involved in, ISS; ISO
- Igf1 (insulin-like growth factor 1): involved in, ISS; ISO
- Igf2 (insulin-like growth factor 2): acts upstream of, ISO
- Insr (insulin receptor): acts upstream of, ISO | involved in, ISO
- Irs2 (insulin receptor substrate 2): involved in, IEA; ISO
- LOC134486712 (platelet glycoprotein 4-like): involved in, IDA PMID:14640889
- Ppp1ca (protein phosphatase 1 catalytic subunit alpha): involved in, IEA; ISO
- Ppp1r3b (protein phosphatase 1, regulatory subunit 3B): involved in, IEA; ISO
- Ppp1r3e (protein phosphatase 1, regulatory subunit 3E): involved in, IMP PMID:15752363
- Ppp1r3g (protein phosphatase 1, regulatory subunit 3G): acts upstream of or within, ISO | involved in, ISO
- Pth (parathyroid hormone): involved in, ISS; IEA; ISO

Genes annotated directly: involved in, ISO (6):
Ins2, Akt1, Dyrk2, Irs1, Sorbs1, Akt2

GO term: positive regulation of glycogen biosynthetic process
Any process that activates or increases the frequency, rate or extent of the chemical reactions and pathways resulting in the formation of glycogen.
Identifier: GO:0045725
Synonyms: positive regulation of glycogen anabolism; positive regulation of glycogen biosynthesis; positive regulation of glycogen formation; positive regulation of glycogen synthesis; up regulation of glycogen biosynthetic process; up-regulation of glycogen biosynthetic process
Parent terms: is a regulation of glycogen biosynthetic process; is a positive regulation of macromolecule biosynthetic process; is a positive regulation of glycogen metabolic process
Regulates: positively regulates glycogen biosynthetic process
